DOCK7
Homo sapiens, miEAA, miRTarBase mature

microRNAs (62):
- hsa-miR-6512-3p
- hsa-miR-3682-3p
- hsa-miR-6799-5p
- hsa-miR-5011-5p
- hsa-miR-30a-5p
- hsa-miR-7977
- hsa-miR-508-5p
- hsa-miR-4252
- hsa-miR-567
- hsa-miR-5584-3p
- hsa-miR-5683
- hsa-miR-6083
- hsa-miR-6499-3p
- hsa-miR-766-3p
- hsa-miR-30c-2-3p
- hsa-miR-6860
- hsa-miR-612
- hsa-miR-1307-3p
- hsa-miR-4797-5p
- hsa-miR-7106-5p
- hsa-miR-1273h-5p
- hsa-miR-6785-5p
- hsa-miR-6780a-5p
- hsa-let-7g-3p
- hsa-miR-4728-5p
- hsa-miR-3187-5p
- hsa-miR-1285-3p
- hsa-miR-210-3p
- hsa-miR-30b-3p
- hsa-miR-30c-1-3p
- hsa-miR-6788-5p
- hsa-miR-3689c
- hsa-miR-5189-5p
- hsa-miR-6883-5p
- hsa-miR-1245b-3p
- hsa-miR-3689b-3p
- hsa-miR-6779-5p
- hsa-miR-3924
- hsa-miR-759
- hsa-miR-196a-3p
- hsa-miR-190a-3p
- hsa-miR-665
- hsa-miR-6720-5p
- hsa-miR-5186
- hsa-miR-5586-3p
- hsa-miR-297
- hsa-miR-21-5p
- hsa-miR-4793-3p
- hsa-miR-939-3p
- hsa-miR-223-5p
- hsa-miR-3177-5p
- hsa-let-7a-2-3p
- hsa-miR-887-5p
- hsa-miR-6849-3p
- hsa-miR-3689a-3p
- hsa-miR-7703
- hsa-miR-5585-3p
- hsa-miR-6867-5p
- hsa-miR-4699-3p
- hsa-miR-149-3p
- hsa-miR-4537
- hsa-miR-511-3p
